Disease: syndromic multisystem autoimmune disease due to ITCH deficiency
Species: Homo sapiens
Database: GenCC gene-disease validity submissions
Identifier: MONDO:0013245

Genes (1):
- ITCH (itchy E3 ubiquitin protein ligase): moderate (autosomal recessive, Ambry Genetics); definitive (autosomal recessive, Ambry Genetics); definitive (autosomal recessive, ClinGen) PMID:7635290 PMID:9647693; strong (autosomal recessive, Labcorp Genetics (formerly Invitae)) PMID:17095521 PMID:20170897; 3 more
